Organism: Homo sapiens
Source: Gene Ontology annotations
Aspect: biological process
Evidence codes: IDA direct assay; IEA electronic annotation; IMP mutant phenotype; TAS traceable author statement

Genes annotated directly (4):
- CTPS2 (CTP synthase 2): involved in, TAS PMID:10899599
- DCK (deoxycytidine kinase): involved in, IDA PMID:12808445; TAS PMID:1996353
- DCTD (dCMP deaminase): involved in, TAS PMID:7685356; IEA
- ENPP3 (ectonucleotide pyrophosphatase/phosphodiesterase 3): involved in, IMP PMID:11342463

Further genes annotated to more specific terms (55):
AK5, Q6ZN92, AK3, TYMP, SMUG1, UNG, DHODH, CDA, DCTPP1, UCK1, NTHL1, RRM1, NME5, NME4, NME1, UCK2, AK9, DTYMK, SHMT1, DPYS, UPP2, OGG1, NME6, TYMS, TDG,
NEIL2, SLC4A7, ENTPD4, RRM2, CMPK1, ENTPD6, UCKL1, NME2, NT5M, NME3, NME7, ENTPD5, CMPK2, CDADC1, UPP1, NT5C3A, NT5C, UMPS, CAD, NME9, MBD4, NEIL1, ENTPD7, PRPS1, CTPS1,
DPYD, TK1, DUT, UPB1, UPRT

GO term: pyrimidine nucleotide metabolic process
The chemical reactions and pathways involving a pyrimidine nucleotide, a compound consisting of nucleoside (a pyrimidine base linked to a deoxyribose or ribose sugar) esterified with a phosphate group at either the 3' or 5'-hydroxyl group of the sugar.
Identifier: GO:0006220
Synonyms: pyrimidine nucleotide metabolism
Parent terms: is a nucleotide metabolic process; is a pyrimidine-containing compound metabolic process
Child terms with annotated genes: pyrimidine nucleotide biosynthetic process (37); pyrimidine nucleotide catabolic process (25); pyrimidine ribonucleotide metabolic process (35); pyrimidine deoxyribonucleotide metabolic process (31)
